GO term: regulation of DNA double-strand break processing
Species: Mus musculus
Database: Gene Ontology annotations
Description: Any process that modulates the frequency, rate or extent of DNA double-strand break processing.
Identifier: GO:1903775
Parent terms: is a regulation of DNA metabolic process
Regulates: regulates DNA double-strand break processing
Aspect: biological process
Evidence codes: IBA biological aspect of ancestor; IEA electronic annotation; IMP mutant phenotype; ISO sequence orthology

Genes annotated directly (1):
- Helb (helicase (DNA) B): involved in, IMP PMID:26774285; IBA; IEA; ISO
